GO term: RZZ complex
Species: Macaca mulatta
Database: Gene Ontology annotations
Description: A kinetochore component required for both meiotic and mitotic spindle assembly checkpoints.
Identifier: GO:1990423
Synonyms: Rod-Zwilch-Zw10 complex
Parent terms: is a protein-containing complex; part of kinetochore
Aspect: cellular component
Evidence codes: IBA biological aspect of ancestor; IEA electronic annotation

Genes annotated directly (3):
- ZW10 (zw10 kinetochore protein): part of, IBA; IEA
- KNTC1 (kinetochore associated 1): part of, IBA; IEA
- ZWILCH (zwilch kinetochore protein): part of, IEA; IBA
